# GOBP_POSITIVE_REGULATION_OF_BRANCHING_INVOLVED_IN_URETERIC_BUD_MORPHOGENESIS

Organism: Homo sapiens
Source: MSigDB 2026.2.Hs, GO biological process

positive regulation of branching involved in ureteric bud morphogenesis

Members (16):
- SIX4 (SIX homeobox 4)
- VEGFA (vascular endothelial growth factor A)
- GDNF (glial cell derived neurotrophic factor)
- SMO (smoothened, frizzled class receptor)
- GREM1 (gremlin 1, DAN family BMP antagonist)
- SOX9 (SRY-box transcription factor 9)
- TGFB1 (transforming growth factor beta 1)
- SIX1 (SIX homeobox 1)
- MAGED1 (MAGE family member D1)
- SOX8 (SRY-box transcription factor 8)
- AGTR2 (angiotensin II receptor type 2)
- NOG (noggin)
- LHX1 (LIM homeobox 1)
- LGR4 (leucine rich repeat containing G protein-coupled receptor 4)
- AGT (angiotensinogen)
- HOXB7 (homeobox B7)

Exact source: GO:0090190
